Cell type: Neurons
Species: Homo sapiens
Database: xCell

Signature 1 from ENCODE (9):
ACTL6B CAMKV EPHA3 GNG3 INSM1 KCNQ2 NEUROD2 PCDH8 STMN4

Signature 2 from ENCODE (166):
ABCA3, ACTL6B, ACVR2B, ADRA2A, AGPAT5, AGTPBP1, ANKRD10, AP1AR, ARC, B3GALT2, BEX1, BMERB1, BSN, BTBD8, C1orf216, CACNA1B, CACNB3, CACNG4, CACNG5, CAMKV, CD200, CDK5R1, CELSR3, CFDP1, CHRNB2,
CPE, CRABP1, CRMP1, CTNNA1, CUX2, CXCL12, CYTH2, DCHS1, DPYSL4, EFNB3, ELAVL3, EMID1, ENOX1, EPCIP, EPHA3, ERG28, FNBP1L, FOXG1, GAD2, GAP43, GDAP1L1, GEM, GNG3, GPR173, GRIK3,
GRM2, H3C4, HAP1, HUNK, ID1, IFI44, INSM1, IPO13, IREB2, KCNK12, KCNMB4, KCNN1, KCNQ2, KCNQ3, KCTD13, KIF21B, KLC1, LHX2, LRRN3, LRRTM2, MAPK8, MEIS2, MLF1, MLLT11, MLLT3,
MN1, MUM1, MVD, NCAN, NEUROD2, NEUROD6, NEUROG2, NKAIN1, NNAT, NPTX1, NPY, NTRK3, NUP93, OBI1, OTULINL, PAQR3, PARD6A, PCDH8, PCDHB11, PCSK1N, PDHX, PDLIM3, PGAP1, PKIA, PLXNA2,
PNMA2, PODXL2, POU3F1, POU3F2, POU3F3, PTBP2, PTPRZ1, PTX3, RANBP6, RASL11B, REEP1, RPE65, SCG3, SCGN, SCN3A, SEMA6C, SETBP1, SEZ6L, SFRP4, SH3GL2, SH3GL3, SOX11, SOX4, SPAST, ST8SIA2,
ST8SIA4, STMN2, STMN4, STX16, SULT4A1, TET3, THRA, TMSB15A, TSPAN2, TUBA1A, VASH2, WDR47, YIPF4, ZBED5, ZBTB6, ZFP30, ZFP37, ZMAT4, ZNF117, ZNF14, ZNF195, ZNF211, ZNF223, ZNF253, ZNF34,
ZNF354A, ZNF415, ZNF43, ZNF430, ZNF484, ZNF493, ZNF510, ZNF529, ZNF606, ZNF614, ZNF669, ZNF675, ZNF682, ZNF711, ZNF821, ZSCAN16

Signature 3 from ENCODE (91):
PLXNA2, CRABP1, ZNF14, HAP1, HUNK, ZNF675, EMID1, ZNF415, ABCA3, MAPK8, YIPF4, PCDH8, ENOX1, PTPRZ1, EPHA3, GEM, CPE, PGAP1, KIF21B, KCNQ3, ADRA2A, KCNQ2, NEUROD2, SH3GL2, CAMKV,
ARC, INSM1, ELAVL3, PCSK1N, PODXL2, SULT4A1, GAP43, ST8SIA4, GAD2, PKIA, NPY, B3GALT2, GDAP1L1, TSPAN2, KCNK12, ZFP37, GNG3, CELSR3, STMN4, WDR47, CTNNA1, PDHX, CD200, MLLT3, MLLT11,
BEX1, CRMP1, STMN2, OBI1, ZNF821, RASL11B, ZNF34, CACNA1B, EFNB3, BSN, NNAT, CHRNB2, BTBD8, REEP1, SEZ6L, ZMAT4, GRIK3, SOX11, CUX2, TMSB15A, ZBED5, NEUROD6, ACTL6B, ZNF614, POU3F3,
ZBTB6, NPTX1, NKAIN1, OTULINL, NCAN, SCG3, TUBA1A, NEUROG2, PTBP2, SH3GL3, FOXG1, SCGN, POU3F1, CYTH2, KLC1, GRM2

Signature 1 from FANTOM (107):
- COX7B (cytochrome c oxidase subunit 7B)
- NRXN1 (neurexin 1)
- GNG13 (G protein subunit gamma 13)
- CA8 (carbonic anhydrase 8 (inactive))
- STMN4 (stathmin 4)
- GPRC5B (G protein-coupled receptor class C group 5 member B)
- NPPC (natriuretic peptide C)
- TRPC3 (transient receptor potential cation channel subfamily C member 3)
- ELMO1 (engulfment and cell motility 1)
- OMG (oligodendrocyte myelin glycoprotein)
- LRRN3 (leucine rich repeat neuronal 3)
- TSPAN7 (tetraspanin 7)
- IL20RA (interleukin 20 receptor subunit alpha)
- CAMK2B (calcium/calmodulin dependent protein kinase II beta)
- TCEAL2 (transcription elongation factor A like 2)
- ITPR1 (inositol 1,4,5-trisphosphate receptor type 1)
- SPOCK3 (SPARC (osteonectin), cwcv and kazal like domains proteoglycan 3)
- FGF12 (fibroblast growth factor 12)
- ATP6V1G2 (ATPase H+ transporting V1 subunit G2)
- INA (internexin neuronal intermediate filament protein alpha)
- KLHL1 (kelch like family member 1)
- GABRB2 (gamma-aminobutyric acid type A receptor subunit beta2)
- FSTL4 (follistatin like 4)
- PVALB (parvalbumin)
- ARHGAP26 (Rho GTPase activating protein 26)
- NPTX1 (neuronal pentraxin 1)
- DPP6 (dipeptidyl peptidase like 6)
- SEC62 (SEC62 preprotein translocation factor)
- MT3 (metallothionein 3)
- SLC24A2 (solute carrier family 24 member 2)
- GRIK1 (glutamate ionotropic receptor kainate type subunit 1)
- DGKB (diacylglycerol kinase beta)
- GNAO1 (G protein subunit alpha o1)
- SMPX (small muscle protein X-linked)
- FABP6 (fatty acid binding protein 6)
- ATP2B2 (ATPase plasma membrane Ca2+ transporting 2)
- GNG3 (G protein subunit gamma 3)
- PCDH9 (protocadherin 9)
- TM6SF1 (transmembrane 6 superfamily member 1)
- CACNA1G (calcium voltage-gated channel subunit alpha1 G)
- SEZ6L (seizure related 6 homolog like)
- COX7A1 (cytochrome c oxidase subunit 7A1)
- ST8SIA3 (ST8 alpha-N-acetyl-neuraminide alpha-2,8-sialyltransferase 3)
- PRMT8 (protein arginine methyltransferase 8)
- ACSL6 (acyl-CoA synthetase long chain family member 6)
- DDX25 (DEAD-box helicase 25)
- NDUFA5 (NADH:ubiquinone oxidoreductase subunit A5)
- CNKSR2 (connector enhancer of kinase suppressor of Ras 2)
- ANKS1B (ankyrin repeat and sterile alpha motif domain containing 1B)
- ID2 (inhibitor of DNA binding 2)
- NEFH (neurofilament heavy chain)
- ATP1A3 (ATPase Na+/K+ transporting subunit alpha 3)
- GPR63 (G protein-coupled receptor 63)
- CALB1 (calbindin 1)
- NELL1 (neural EGFL like 1)
- SNAP91 (synaptosome associated protein 91)
- FXYD7 (FXYD domain containing ion transport regulator 7)
- GABRA1 (gamma-aminobutyric acid type A receptor subunit alpha1)
- SNCG (synuclein gamma)
- CDH18 (cadherin 18)
- BTBD8 (BTB domain containing 8)
- DEFB1 (defensin beta 1)
- RTN1 (reticulon 1)
- FAIM2 (Fas apoptotic inhibitory molecule 2)
- SLC12A5 (solute carrier family 12 member 5)
- GRID2 (glutamate ionotropic receptor delta type subunit 2)
- SHISA6 (shisa family member 6)
- PTPRR (protein tyrosine phosphatase receptor type R)
- FGF9 (fibroblast growth factor 9)
- PCP4 (Purkinje cell protein 4)
- NEFM (neurofilament medium chain)
- CACNB4 (calcium voltage-gated channel auxiliary subunit beta 4)
- TAC1 (tachykinin precursor 1)
- SH3GL2 (SH3 domain containing GRB2 like 2, endophilin A1)
- MIR9-1HG (MIR9-1 host gene)
- TRIM9 (tripartite motif containing 9)
- SERPINI1 (serpin family I member 1)
- ZNF208 (zinc finger protein 208)
- RGS16 (regulator of G protein signaling 16)
- AP3B2 (adaptor related protein complex 3 subunit beta 2)
- SUSD4 (sushi domain containing 4)
- GRM1 (glutamate metabotropic receptor 1)
- SNAP25 (synaptosome associated protein 25)
- KCNC1 (potassium voltage-gated channel subfamily C member 1)
- PLXDC1 (plexin domain containing 1)
- ALDOC (aldolase, fructose-bisphosphate C)
- REEP1 (receptor accessory protein 1)
- PRKCG (protein kinase C gamma)
- LPL (lipoprotein lipase)
- BEX1 (brain expressed X-linked 1)
- SLC6A1 (solute carrier family 6 member 1)
- SCG3 (secretogranin III)
- KIF5C (kinesin family member 5C)
- GABRG2 (gamma-aminobutyric acid type A receptor subunit gamma2)
- STMN2 (stathmin 2)
- DNAJC12 (DnaJ heat shock protein family (Hsp40) member C12)
- GRM7 (glutamate metabotropic receptor 7)
- GABBR1 (gamma-aminobutyric acid type B receptor subunit 1)
- SPARCL1 (SPARC like 1)
- GRIA2 (glutamate ionotropic receptor AMPA type subunit 2)
- GAD1 (glutamate decarboxylase 1)
- ATP1B1 (ATPase Na+/K+ transporting subunit beta 1)
- RORA (RAR related orphan receptor A)
- SYP (synaptophysin)
- NEFL (neurofilament light chain)
- DLG2 (discs large MAGUK scaffold protein 2)
- GPM6A (glycoprotein M6A)

Signature 2 from FANTOM (199):
ABCC8, ACSL6, ACYP2, AGTR2, AKAP7, ALDOC, ANKRD13C-DT, ANKS1B, AP3B2, ARHGAP26, ATP1A3, ATP1B1, ATP1B2, ATP2A3, ATP2B2, ATP5MG, ATP6V1G2, BCL11A, BEX1, BTBD8, CA7, CA8, CACNA1A, CACNA1G, CACNA2D2,
CACNB2, CACNB4, CALB1, CAMK2B, CDH18, CEP76, CHGB, CISD1, CLUL1, CNKSR2, CORO2B, COX7A1, COX7B, COXFA4, CPNE6, DAB1, DACH1, DDX25, DEFB1, DGKB, DGKG, DLG2, DNAJC12, DNM3, DPP6,
DYNC1I1, ELMO1, FABP3, FABP6, FAIM2, FAM184A, FGF12, FGF14, FGF9, FSTL4, FXYD7, GABARAPL2, GABBR1, GABBR2, GABRA1, GABRB2, GABRB3, GABRG2, GAD1, GAD2, GALNT8, GNAO1, GNG13, GNG3, GNG4,
GOLIM4, GPM6A, GPR63, GPRASP1, GPRC5B, GRIA2, GRIA3, GRID2, GRIK1, GRM1, GRM7, HOPX, HSBP1, HTR5A, ID2, IL20RA, INA, IQCK, ITPR1, JAKMIP2, KCNA2, KCNAB1, KCNC1, KCNK1, KCNMB4,
KIF3A, KIF5A, KIF5C, KIFAP3, KLHL1, KPNA5, LPCAT4, LPL, LRRC49, LRRN3, MAP9, MAPK10, MGAT4A, MIR9-1HG, MT3, MYT1L, NAP1L2, NCAM1, NDRG4, NDUFA3, NDUFA5, NDUFAF4, NEFH, NEFL, NEFM,
NELL1, NELL2, NME7, NPPC, NPTX1, NRCAM, NRXN1, NRXN3, OMG, PCDH17, PCDH9, PCLO, PCP4, PDE9A, PEG3, PIGP, PIP5K1B, PLXDC1, PPFIA2, PPP3CA, PRKCG, PRMT8, PTPRR, PVALB, RAB33A,
RAB3A, RALYL, REEP1, RETREG1, RGS16, RGS7, RORA, RTN1, RYR2, SAP18, SCG3, SCN1A, SCN2A, SEC62, SERPINI1, SEZ6L, SH3GL2, SHISA6, SLC12A5, SLC1A6, SLC24A2, SLC6A1, SLC8A1, SMPX, SNAP25,
SNAP91, SNCG, SPARCL1, SPOCK3, ST8SIA3, STMN2, STMN4, SULT4A1, SUSD4, SV2C, SYNJ1, SYP, TAC1, TCEAL2, THSD7A, TM6SF1, TRIM9, TRPC3, TSPAN7, TTYH1, VAMP2, WASHC2A, ZNF208, ZNF385D

Signature 3 from FANTOM (160):
ACSL6, ACYP2, ALDOC, ANK2, ANKS1B, AP3B2, ARHGAP26, ATP1A3, ATP1B1, ATP2A3, ATP2B2, ATP6V1G2, BCL11A, BEX1, BTBD8, CA8, CACNA1A, CACNA1G, CACNB2, CACNB4, CALB1, CAMK2B, CDH18, CEP76, CHGB,
CHN1, CNKSR2, COX7A1, COX7B, CRMP1, DDX25, DEFB1, DGKB, DGKG, DLG2, DNAJC12, DNM3, DPP6, DYNC1I1, ELMO1, FABP3, FABP6, FABP7, FAIM2, FGF12, FGF14, FGF9, FSTL4, FXYD7, GABARAPL2,
GABBR1, GABBR2, GABRA1, GABRB2, GABRG2, GAD1, GNAO1, GNG13, GNG3, GPM6A, GPM6B, GPR63, GPRC5B, GRIA2, GRID2, GRIK1, GRM1, GRM7, HOPX, ID2, IL20RA, INA, ITPR1, JAKMIP2, KCNAB1,
KCNC1, KIF5C, KLHL1, KLK8, LHX1, LPL, LRRC49, LRRN3, MGAT4A, MIR9-1HG, MT3, NAP1L2, NCAM1, NDRG4, NDUFA3, NDUFA5, NDUFAF4, NEFH, NEFL, NEFM, NELL1, NELL2, NME5, NME7, NOVA1,
NPPC, NPTX1, NRXN1, NRXN3, OMG, PCDH17, PCDH9, PCP4, PDE9A, PEG3, PIGP, PLXDC1, PRKCG, PRMT8, PTPRN, PTPRR, PVALB, RAB33A, RAB3A, RCAN2, REEP1, RETREG1, RGS16, RORA, RTN1,
SCG3, SCN1A, SEC62, SERPINI1, SEZ6L, SH3GL2, SHISA6, SLC12A5, SLC1A6, SLC24A2, SLC6A1, SLC8A1, SMPX, SNAP25, SNAP91, SNCG, SNX10, SORL1, SOSTDC1, SPARCL1, SPOCK2, SPOCK3, ST8SIA3, STMN2, STMN4,
SUSD4, SYP, TAC1, TCEAL2, TM6SF1, TRIM9, TRPC3, TSPAN7, ZNF208, ZNF385D
